Keratinocyte Proliferation in Acne Vulgaris
Homo sapiens, Enrichr library Elsevier Pathway Collection

Set type: genes taking part in a curated pathway
Resource: http://www.transgene.ru/disease-pathways/

Genes (20):
MAP3K1, MAPK14, NFKBIA, MAP2K3, AR, IL1RAP, MAPK1, MAP2K6, MAPK3, MYD88, MAP3K5, TRAF6, MAP2K1, MAP3K7, IL1A, MAP2K2, IRAK1, RAC1, IL1R1, IRAK4
